Set: skein-like inclusion
Species: Homo sapiens
Database: Harmonizome dataset COMPARTMENTS Text-mining Protein Localization Evidence Scores
Description: Intracytoplasmic filamentous structure frequently encountered in preparations immunostained for ubiquitin. (Gene Ontology, GO_0097420)
Set type: cellular component
Association: protein-cellular component associations from automated text-mining of biomedical literature
Measurement: association by text-mining

Genes (20):
TARDBP CST3 OPTN BBS2 UBQLN2 SOD2 C9orf72 ATXN2 FUS GLG1 ATXN3 HTRA2 INA KEAP1 SLC1A2 CRYAB MAG NFE2L2 HTT TF
